Phenotype: Elevated circulating propionylcarnitine concentration
Species: Homo sapiens
Database: Human Phenotype Ontology gene annotations
Description: The concentration of propionylcarnitine in the blood circulation is above the upper limit of normal.
Identifier: HP:0033443
Synonyms: Elevated C3 acylcarnitine; Elevated circulating O-propanoylcarnitine concentration; Elevated propionylcarnitine concentration; Elevated propionylcarnitine level; Elevated propionylcarnitine level in blood; Increased propionylcarnitine concentration
Parent terms: is a Elevated circulating short-chain acylcarnitine concentration

Genes with this phenotype in their diseases (3):
- ABCD4 (ATP binding cassette subfamily D member 4): methylmalonic acidemia with homocystinuria, type cblJ (OMIM:614857, 1/1)
- LMBRD1 (LMBR1 domain containing 1): methylmalonic aciduria and homocystinuria type cblF (OMIM:277380, 3/12)
- MMAB (metabolism of cobalamin associated B): methylmalonic aciduria, cblB type (OMIM:251110, 1/1)
